# Giant melanosomes in melanocytes

Organism: Homo sapiens
Source: Human Phenotype Ontology gene annotations

The presence of large spherical melanosomes (1 to 6 micrometer in diameter) in the cytoplasm of melanocytes.

Genes with this phenotype in their diseases (3):
- AP3D1 (adaptor related protein complex 3 subunit delta 1): X-linked recessive ocular albinism (ORPHA:54, occasional)
- GPR143 (G protein-coupled receptor 143): X-linked recessive ocular albinism (ORPHA:54, occasional); X-linked recessive ocular albinism (OMIM:300500, 10/12)
- LYST (lysosomal trafficking regulator): Chediak-Higashi syndrome (OMIM:214500)

Genes in whose patients this phenotype was looked for and not seen (1):
- CACNA1F (calcium voltage-gated channel subunit alpha1 F): Aland island eye disease (OMIM:300600, 0/1)

Identifier: HP:0005592
Synonyms: Macromelanosomes
Parent terms: is a Abnormal dermal melanosome morphology
